Organism: Homo sapiens
Source: miEAA, miRTarBase mature

microRNAs (14):
hsa-miR-1303, hsa-miR-1976, hsa-miR-3159, hsa-miR-3188, hsa-miR-4722-3p, hsa-miR-4740-3p, hsa-miR-552-3p, hsa-miR-6504-3p, hsa-miR-6727-3p, hsa-miR-6747-3p, hsa-miR-6866-5p, hsa-miR-7151-3p, hsa-miR-764, hsa-miR-877-5p

microRNA set: NSMCE2
